schizophrenia ; bipolar disorder
Homo sapiens, Harmonizome dataset GAD Gene-Disease Associations

disease cluster belonging to disease group psych (Genetic Association Database)

Set type: disease
Association: gene-disease associations curated from genetic association studies
Measurement: genetic association by data aggregation from genome-wide association and other genetic association studies

Genes (57):
AANAT, ACE, BHLHE41, BMAL1, BMAL2, BRD1, CACNA1B, CACNA1C, CLOCK, CNR1, COMT, CRY2, CSF2RB, CSNK1D, CSNK1E, CSNK2A1, DAO, DBP, DGKI, DISC1, DRD2, EGR3, FABP3, FABP5, FABP7,
HLA-A, HLA-B, HLA-C, HLA-DQA1, HLA-DQB1, HLA-DRB1, MDGA1, MMP3, MT-CYB, MT-ND2, MT-ND4L, MT-ND6, NFIL3, NPAS2, NR1D1, NR4A2, NRG1, PCDHA1, PCNT, PDE4B, PER1, PER2, PER3, RORB, SMG6,
TDO2, TIMELESS, TNF, TP53, TSPAN8, VTRNA3-1P, ZBED4
